Organism: Bos taurus
Source: Gene Ontology annotations
Aspect: molecular function
Evidence codes: IEA electronic annotation

Genes annotated directly: enables, IEA (5):
ACAD11 ACAD9 ACADL ACADM ACADVL

GO term: long-chain fatty acyl-CoA dehydrogenase activity
Catalysis of the reaction: a long-chain 2,3-saturated fatty acyl-CoA + H+ + oxidized [electron-transfer flavoprotein] = a long-chain (2E)-enoyl-CoA + reduced [electron-transfer flavoprotein]. A long-chain fatty acid has an aliphatic tail containing 13 to 22 carbons.
Identifier: GO:0004466
Synonyms: long-chain-acyl-CoA dehydrogenase activity
Parent terms: is a acyl-CoA dehydrogenase activity
